Organism: Homo sapiens
Source: miEAA, MNDR precursor

microRNAs (13):
hsa-mir-542 hsa-mir-302a hsa-mir-182 hsa-mir-106b hsa-mir-143 hsa-mir-34a hsa-mir-23b hsa-mir-155 hsa-mir-145 hsa-mir-29c hsa-mir-369 hsa-mir-203a hsa-mir-204

microRNA set: Carcinoma endometrial
